Organism: Homo sapiens
Source: GenCC gene-disease validity submissions

Genes (1):
- TCTN2 (tectonic family member 2): strong (autosomal recessive, PanelApp Australia) PMID:21462283 PMID:21565611; definitive (autosomal recessive, LiferaOmics) PMID:21462283 PMID:21565611

Disease: Meckel syndrome, type 8
Identifier: MONDO:0013482
